# heterotetrameric polyprenyl diphosphate synthase complex

Organism: Homo sapiens
Source: Gene Ontology annotations
Aspect: cellular component
Evidence codes: IDA direct assay; IEA electronic annotation

A heterotetrameric complex located in the mitochondrial inner membrane that possesses polyprenyl diphosphate synthase activity involved in the synthesis of the isoprenoid chain of ubiquinone whose length varies between organisms. In S. pombe it is a heterotetramer of Dlp1 and Dps1.

Genes annotated directly (2):
- PDSS2 (decaprenyl diphosphate synthase subunit 2): part of, IDA PMID:16262699; IEA
- PDSS1 (decaprenyl diphosphate synthase subunit 1): part of, IDA PMID:16262699; IEA

Identifier: GO:0032478
Parent terms: is a polyprenyl diphosphate synthase complex; is a inner mitochondrial membrane protein complex
